Organism: Mus musculus
Source: Mouse Genome Informatics, Mammalian Phenotype annotations of single-gene genotypes
Further genes annotated only to more specific terms: 450

Genes whose perturbation gives this phenotype (25):
- Agtr2 (angiotensin II receptor, type 2): Agtr2<tm1Tin>/Y PMID:15793237
- Cebpa (CCAAT/enhancer binding protein alpha): Cebpa<tm6Nerl>/Cebpa<tm6Nerl> PMID:17290224
- Cnot6l (CCR4-NOT transcription complex, subunit 6-like): Cnot6l<tm1Tya>/Cnot6l<tm1Tya> PMID:30926667
- E2f1 (E2F transcription factor 1): E2f1<tm1Njd>/E2f1<tm1Njd> PMID:15124020
- Ffar1 (free fatty acid receptor 1): Ffar1<tm1Dgen>/Ffar1<tm1Dgen> PMID:18678612
- Foxa1 (forkhead box A1): Foxa1<tm1Gsc>/Foxa1<tm1Gsc> PMID:10049364
- Gal (galanin and GMAP prepropeptide): Gal<tm1Wyn>/Gal<tm1Wyn> PMID:15044363
- Gck (glucokinase): Gck<tm3Mgn>/Gck<tm3Mgn> PMID:17353190
- Glp1r (glucagon-like peptide 1 receptor): Glp1r<tm1.2Stof>/Glp1r<tm1.2Stof> PMID:23959939
- Gpr142 (G protein-coupled receptor 142): Gpr142<tm1Lex>/Gpr142<tm1Lex> PMID:27322810
- Hsd11b1 (hydroxysteroid 11-beta dehydrogenase 1): Hsd11b1<tm1.2Tuck>/Hsd11b1<tm1.2Tuck> PMID:23832962
- Irs2 (insulin receptor substrate 2): Irs2<tm1Mfw>/Irs2<tm1Mfw> PMID:14617753
- Klb (klotho beta): Klb<tm1.1Akha>/Klb<tm1.1Akha> PMID:23209629
- Lepr (leptin receptor): Lepr<db-3J>/Lepr<db-3J> PMID:12136396; Lepr<db>/Lepr<+> PMID:11416008
- Mgat4a (mannoside acetylglucosaminyltransferase 4, isoenzyme A): Mgat4a<tm1.1Jxm>/Mgat4a<tm1.1Jxm> PMID:16377570
- Pde10a (phosphodiesterase 10A): Pde10a<tm1Smsh>/Pde10a<tm1Smsh> PMID:24101672
- Pip4k2b (phosphatidylinositol-5-phosphate 4-kinase, type II, beta): Pip4k2b<Gt(Betageo)1Lca>/Pip4k2b<Gt(Betageo)1Lca> PMID:15143198
- Pnpla2 (patatin-like phospholipase domain containing 2): Pnpla2<tm1Rze>/Pnpla2<tm1Rze> PMID:16675698
- Ppara (peroxisome proliferator activated receptor alpha): Ppara<tm1Gonz>/Ppara<tm1Gonz> PMID:11723064
- Samd1 (sterile alpha motif domain containing 1): Samd1<tm1Pfi>/Samd1<+> PMID:36810619
- Scg5 (secretogranin V): Scg5<tm1Led>/Scg5<tm1Led> PMID:10089884
- Sorbs1 (sorbin and SH3 domain containing 1): Sorbs1<tm1Krc>/Sorbs1<tm1Krc> PMID:17351624
- Tlr2 (toll-like receptor 2): Tlr2<tm1Aki>/Tlr2<tm1Aki> PMID:19841034
- Trarg1 (trafficking regulator of GLUT4 (SLC2A4) 1): Trarg1<tm1a(KOMP)Wtsi>/Trarg1<tm1a(KOMP)Wtsi> PMID:26629404
- Txnip (thioredoxin interacting protein): Txnip<tm1Jjy>/Txnip<tm1Jjy> PMID:16254043

Phenotype: abnormal circulating insulin level
any anomaly in the blood concentration of the polypeptide hormone, secreted by beta cells of the pancreas, that promotes glucose utilization, protein synthesis, and the formation and storage of neutral lipids
Identifier: MP:0001560
Synonyms: abnormal blood insulin level
Parent terms: is a abnormal glucose homeostasis; is a abnormal circulating hormone level
Child terms with annotated genes: increased circulating insulin level (264); decreased circulating insulin level (227)
